Organism: Xenopus tropicalis
Source: Gene Ontology annotations
Aspect: cellular component
Evidence codes: IBA biological aspect of ancestor; ISS sequence or structural similarity

Genes annotated directly (3):
- fmr1 (fragile X messenger ribonucleoprotein 1): located in, ISS
- mbd5 (methyl-CpG binding domain protein 5): is active in, IBA
- mbd6 (methyl-CpG binding domain protein 6): is active in, IBA

GO term: chromocenter
A region in which centric, heterochromatic portions from more than one chromosomes form a compact structure.
Identifier: GO:0010369
Parent terms: is a intracellular membraneless organelle
